N6-methyladenosine-containing RNA reader activity
Arabidopsis thaliana, Gene Ontology annotations

A protein adaptor that recognizes and binds an RNA molecule modified by N6-methyladenosine (m6A), a modification present at internal sites of mRNAs and some non-coding RNAs.

Identifier: GO:1990247
Parent terms: is a protein-RNA adaptor activity
Aspect: molecular function
Evidence codes: IBA biological aspect of ancestor; IDA direct assay; IEA electronic annotation

Genes annotated directly (7):
- AT4G11970 (YTH family protein): enables, IBA; IEA
- AT4G20350 (oxidoreductase): enables, IDA PMID:32933187
- AT4G36090 (oxidoreductase, 2OG-Fe(II) oxygenase family protein): enables, IDA PMID:36148771
- CPSF30 (cleavage and polyadenylation specificity factor 30): enables, IBA
- ECT1 (evolutionarily conserved C-terminal region 1): enables, IDA PMID:38041863
- ECT10 (evolutionarily conserved C-terminal region 10): enables, IDA PMID:41352334; IEA
- ECT8 (evolutionarily conserved C-terminal region 8): enables, IDA PMID:38835286; IEA

Genes annotated directly: enables, IEA (4):
- ECT11 (evolutionarily conserved C-terminal region 11)
- ECT5 (evolutionarily conserved C-terminal region 5)
- ECT6 (evolutionarily conserved C-terminal region 6)
- ECT9 (evolutionarily conserved C-terminal region 9)
